BIOCARTA_FAS_PATHWAY
Rattus norvegicus, MSigDB C2, Enrichment Map gene sets

Note: members projected from human orthologs

Genes (29):
Casp7, Casp3, Pak2, Lmnb2, Fadd, Ptpn13, Mapk8, Lmnb1, Sptan1, Rb1, Faslg, Pak1, Ripk2, Daxx, Map2k4, Parp1, Cflar, Prkdc, Casp6, Faf1, Fas, Lmna, Map3k1, Arhgdib, Map3k7,
Jun, Dffa, Casp8, Dffb
